UDP-glucose:hexose-1-phosphate uridylyltransferase activity
Candida albicans SC5314, Gene Ontology annotations

Catalysis of the reaction: alpha-D-galactose 1-phosphate + UDP-D-glucose = alpha-D-glucose 1-phosphate + UDP-D-galactose.

Identifier: GO:0008108
Parent terms: is a uridylyltransferase activity
Aspect: molecular function
Evidence codes: IBA biological aspect of ancestor

Genes annotated directly (1):
- GAL7 (UDP-glucose:hexose-1-phosphate uridylyltransferase): enables, IBA
